Organism: Sus scrofa
Source: Gene Ontology annotations
Aspect: biological process
Evidence codes: IBA biological aspect of ancestor; IEA electronic annotation

Genes annotated directly (4):
- PHF23 (PHD finger protein 23): involved in, IBA; IEA
- UBQLN4 (ubiquilin 4): involved in, IEA
- CLEC16A (C-type lectin domain containing 16A): involved in, IEA
- TMEM39A (transmembrane protein 39A): involved in, IBA; IEA

GO term: negative regulation of autophagosome maturation
Any process that stops, prevents or reduces the frequency, rate or extent of autophagosome maturation.
Identifier: GO:1901097
Synonyms: down regulation of autophagic vacuole fusion; down regulation of autophagic vacuole maturation; down regulation of autophagosome maturation; down-regulation of autophagic vacuole fusion; down-regulation of autophagic vacuole maturation; down-regulation of autophagosome maturation
Parent terms: is a negative regulation of macroautophagy; is a negative regulation of protein-containing complex disassembly; is a regulation of autophagosome maturation
Regulates: negatively regulates autophagosome maturation
